Organism: Arabidopsis thaliana
Source: Gene Ontology annotations
Aspect: cellular component
Evidence codes: IEA electronic annotation

Genes annotated directly (1):
- EMB1687 (ribonuclease P family protein / Rpp14 family protein): part of, IEA

Further genes annotated to more specific terms (10):
AT3G02370, AT5G12220, SEN1, RID3, GAF1, AT3G45577, POP1, POP4, AT1G66510, SEN2

GO term: endoribonuclease complex
A protein complex which is capable of endoribonuclease activity.
Identifier: GO:1902555
Parent terms: is a endonuclease complex
Child terms with annotated genes: ribonuclease MRP complex (3); tRNA-intron endonuclease complex (4); ribonuclease P complex (4); Las1 complex (1); rixosome complex (1); ribonuclease III complex (1)
